Reperfusion injury
Rattus norvegicus, miEAA, MNDR mature

microRNAs (12):
rno-miR-466b-5p, rno-miR-207, rno-miR-221-3p, rno-miR-206-3p, rno-miR-27a-3p, rno-miR-19a-3p, rno-miR-298-5p, rno-miR-133a-3p, rno-miR-495, rno-miR-214-3p, rno-miR-33-5p, rno-miR-297
